Organism: Homo sapiens
Source: Harmonizome dataset PFOCR Pathway Figure Associations 2023
Set type: pathway

Genes (9):
DRC1 RFC5 DDC PCNA MRE11 RFC2 RFC3 RAD17 RFC4

Gene set: PMC123677__F3
The action of S-phase checkpoints in the suppression of spontaneous genome instability (Pathway Figure Optical Character Recognition, )
Study: PMC123677
Link: https://pfocr.wikipathways.org/figures/PMC123677__F3.html
